# Positive Regulation of Protein Localization to Cell Periphery (GO:1904377)

Organism: Homo sapiens
Source: Enrichr library GO Biological Process 2026
Set type: genes annotated to a Gene Ontology biological process
Resource: http://www.geneontology.org/

Genes (59):
AGR2, AKAP5, AKT1, ARF6, ARHGEF16, ATP2B4, CIB1, CLIP3, CNPY4, DLG1, DPP10, DSG1, EFCAB7, EGFR, EIF4G1, EPB41, EPB41L2, EPHA2, EPHA3, EPHB2, GNAI1, GPER1, GPSM2, IFNG, ITGA3,
ITGB1, KIF5B, LGALS3, LRP1, NKD2, NRXN1, NUMA1, PDPK1, PGRMC1, PIK3R1, PKP1, PLS1, PRKCE, PRKCH, PRKCI, PTPN9, RAMP3, RANGRF, RHOG, SNCA, SORBS1, SPTBN1, SQSTM1, STAC, STAC2,
STAC3, STX3, STX4, TNF, TREM2, VPS35, WNK3, ZDHHC5, ZDHHC8
